Organism: Canis lupus familiaris
Source: Gene Ontology annotations
Aspect: molecular function
Evidence codes: IEA electronic annotation

Genes annotated directly (1):
- LDHD: enables, IEA

GO term: D-lactate dehydrogenase (FAD) activity
Catalysis of the reaction: (R)-lactate + FAD + H+ = FADH2 + pyruvate.
Identifier: GO:0140170
Parent terms: is a D-lactate dehydrogenase activity
